Organism: Rattus norvegicus
Source: PathWhiz, Enrichment Map gene sets
Note: members projected from human orthologs

Genes (12):
- Aox1 (aldehyde oxidase 1)
- Bst1 (bone marrow stromal cell antigen 1)
- Enpp1 (ectonucleotide pyrophosphatase/phosphodiesterase 1)
- Nadsyn1 (NAD synthetase 1)
- Nampt (nicotinamide phosphoribosyltransferase)
- Nmnat2 (nicotinamide nucleotide adenylyltransferase 2)
- Nmrk1 (nicotinamide riboside kinase 1)
- Nnmt (nicotinamide N-methyltransferase)
- Nnt (nicotinamide nucleotide transhydrogenase)
- Nudt12 (nudix hydrolase 12)
- Pnp (purine nucleoside phosphorylase)
- Qprt (quinolinate phosphoribosyltransferase)

Pathway: Nicotinate and Nicotinamide Metabolism
Identifier: PW000151
